Chromosome Breaks
Homo sapiens, Harmonizome dataset DisGeNET Gene-Phenotype Associations

Link: https://www.disgenet.org/browser/0/1/0/C0333704
Set type: phenotype
Association: gene-phenotype associations curated from genetic association studies
Measurement: genetic association by data aggregation from genome-wide association and other genetic association studies

Genes (13):
BRCA1, CAT, CD40LG, DDX11, DFFB, EHMT2, EZH2, GSTM1, H2AX, IL4, MYC, NFE2L2, SUV39H1
